Disease: Fanconi anemia complementation group O
Species: Rattus norvegicus
Database: Rat Genome Database disease ontology annotations
Description: A Fanconi anemia that has material basis in homozygous mutation in the RAD51C gene on chromosome 17q21-q24.
Identifier: DOID:0111096
Synonyms: FANCO
Parent terms: is a autosomal recessive disease; is a Fanconi anemia
Evidence codes: ISO sequence orthology

Genes annotated directly (1):
- Rad51c (RAD51 paralog C): ISO from OMIM; ISO from ClinVar PMID:12442171
